Organism: Homo sapiens
Source: Gene Ontology annotations
Aspect: cellular component
Evidence codes: IBA biological aspect of ancestor; IDA direct assay; IEA electronic annotation; IPI physical interaction; NAS non-traceable author statement

Genes annotated directly (29):
- ACVR1B (activin A receptor type 1B): part of, IEA
- ACVR1C (activin A receptor type 1C): part of, IEA
- AMH (anti-Mullerian hormone): part of, IPI PMID:34155118
- AMHR2 (anti-Mullerian hormone receptor type 2): part of, IPI PMID:34155118
- AZI2 (5-azacytidine induced 2): part of, NAS PMID:17142768
- CAB39 (calcium binding protein 39): part of, IPI PMID:19892943; IDA PMID:21423148
- IKBKE (inhibitor of nuclear factor kappa B kinase subunit epsilon): part of, NAS PMID:17142768; NAS PMID:21931631
- IRAK1 (interleukin 1 receptor associated kinase 1): part of, NAS PMID:30256449
- IRAK2 (interleukin 1 receptor associated kinase 2): part of, NAS PMID:30256449
- IRAK4 (interleukin 1 receptor associated kinase 4): part of, NAS PMID:30256449
- KRAS (KRas proto-oncogene, GTPase): part of, IPI PMID:33608534
- MAP3K7 (mitogen-activated protein kinase kinase kinase 7): part of, IPI PMID:22158122
- MYD88 (MYD88 innate immune signal transduction adaptor): part of, NAS PMID:30256449
- RAF1: part of, IPI PMID:33608534
- SMG1 (SMG1 nonsense mediated mRNA decay associated PI3K related kinase): part of, IPI PMID:34698635
- SMG8 (SMG8 nonsense mediated mRNA decay factor): part of, IPI PMID:34698635
- SMG9 (SMG9 nonsense mediated mRNA decay factor): part of, IPI PMID:34698635
- STING1 (stimulator of interferon response cGAMP interactor 1): part of, NAS PMID:24622840
- STK11: part of, IPI PMID:19892943
- STRADA (STE20 related adaptor alpha): part of, IPI PMID:19892943; IBA
- STRADB (STE20 related adaptor beta): part of, IBA
- TAB1 (TGF-beta activated kinase 1 (MAP3K7) binding protein 1): part of, IPI PMID:22158122
- TAB2 (TGF-beta activated kinase 1 (MAP3K7) binding protein 2): part of, IPI PMID:22158122
- TAB3 (TGF-beta activated kinase 1 (MAP3K7) binding protein 3): part of, IPI PMID:22158122
- TANK (TRAF family member associated NFKB activator): part of, NAS PMID:21931631
- TBK1 (TANK binding kinase 1): part of, NAS PMID:17142768; NAS PMID:21931631; NAS PMID:24622840
- TBKBP1 (TBK1 binding protein 1): part of, NAS PMID:21931631
- TGFBR1 (transforming growth factor beta receptor 1): part of, IEA
- TRAF3 (TNF receptor associated factor 3): part of, NAS PMID:24622840

Further genes annotated to more specific terms (126):
ACVR1, ACVR2A, ACVR2B, AKAP14, AKAP4, ATG101, ATG13, BCCIP, C9orf72, CCNA1, CCNA2, CCNB1, CCNB2, CCNB3, CCNC, CCND1, CCND2, CCND3, CCNE1, CCNE2, CCNF, CCNG1, CCNG2, CCNH, CCNI,
CCNI2, CCNJ, CCNJL, CCNK, CCNL1, CCNL2, CCNO, CCNP, CCNQ, CCNT1, CCNT2, CCNY, CDC7, CDK1, CDK10, CDK11A, CDK11B, CDK12, CDK13, CDK14, CDK15, CDK16, CDK17, CDK18, CDK19,
CDK2, CDK3, CDK4, CDK5, CDK5R1, CDK5R2, CDK6, CDK7, CDK8, CDK9, CDKN1A, CDKN2D, CHUK, CKS1B, CKS2, CNPPD1, CSNK2A1, CSNK2A2, CSNK2A3, CSNK2B, DAPK1, DBF4, DBF4B, ERC1, ERCC2,
ERCC3, ERN1, GTF2H1, GTF2H2, GTF2H2C, GTF2H3, GTF2H4, GTF2H5, IFIT5, IKBKB, IKBKG, MED12, MED13, MMS19, MNAT1, PARD3, PARD6A, PCNA, PHKA1, PHKA2, PHKB, PHKG1, PHKG2, PRKACA, PRKACB,
PRKACG, PRKAR1A, PRKAR1B, PRKAR2A, PRKAR2B, PRKCI, PRKDC, PRKX, PSG9, PYCARD, PYDC1, RB1, RB1CC1, SESN2, SMCR8, SNW1, TBC1D5, TGFB1, TGFB3, TGFBR2, TRIM40, ULK1, UVRAG, XRCC5, XRCC6,
ZBTB7A

GO term: serine/threonine protein kinase complex
A protein complex which is capable of protein serine/threonine kinase activity.
Identifier: GO:1902554
Parent terms: is a protein kinase complex
Child terms with annotated genes: cyclin-dependent protein kinase holoenzyme complex (70); cAMP-dependent protein kinase complex (10); protein kinase CK2 complex (4); phosphorylase kinase complex (5); IkappaB kinase complex (8); protein kinase 5 complex (3); Dbf4-dependent protein kinase complex (3); carboxy-terminal domain protein kinase complex (20); activin receptor complex (7); transforming growth factor beta ligand-receptor complex (5); DNA-dependent protein kinase complex (5); PAR polarity complex (3); Atg1/ULK1 kinase complex (8); Ire1 complex (1); DAPK1-calmodulin complex (1)
